Organism: Homo sapiens
Source: MSigDB 2026.2.Hs, Human Phenotype Ontology

Members (7):
EIF5A, WNT7A, KDM3B, STT3A, BORCS8, EED, DPYD

Set: HP_LONG_EAR
Long ear. Median longitudinal ear length greater than two SD above the mean determined by the maximal distance from the superior aspect to the inferior aspect of the external ear. [eom:2028381d5c61842a, PMID:19152421]
Exact source: HP:0400004
